Organism: Homo sapiens
Source: Harmonizome dataset PFOCR Pathway Figure Associations 2024
Set type: pathway
Association: protein-pathway associations extracted from figures in published literature
Measurement: association by literature curation

Genes (11):
- EREG (epiregulin)
- ELK1 (ETS transcription factor ELK1)
- PDE3A (phosphodiesterase 3A)
- EGFR (epidermal growth factor receptor)
- RBP4 (retinol binding protein 4)
- NPPC (natriuretic peptide C)
- CNP (2',3'-cyclic nucleotide 3' phosphodiesterase)
- ZFP36 (ZFP36 zinc finger CCCH-type)
- NPR2 (natriuretic peptide receptor 2)
- AREG (amphiregulin)
- EGR1 (early growth response 1)

Set: PMC10137601__F7
Working model illustrating the mechanism that underlies the role of RA in regulating LH-induced oocyte meiotic resumption (Pathway Figure Optical Character Recognition, )
Study: PMC10137601
Link: https://pfocr.wikipathways.org/figures/PMC10137601__F7.html
